Ips pini: curated Gene Ontology annotations
Source: UniProt-GOA
Evidence codes: IDA direct assay

cytosol (cellular component, GO:0005829)
- IDOLDH (Ipsdienol dehydrogenase): located in, IDA PMID:22101251

isoprenoid biosynthetic process (biological process, GO:0008299)
- GPPS (Geranyl diphosphate synthase): involved in, IDA PMID:15983375

pheromone biosynthetic process (biological process, GO:0042811)
- GPPS: involved in, IDA PMID:15983375
- IDOLDH: involved in, IDA PMID:22101251

geranylfarnesyl diphosphate synthase activity (molecular function, GO:0044687)
- GPPS: enables, IDA (has input prenyl diphosphate(3-); has output geranyl diphosphate(3-)) PMID:15983375

oxidoreductase activity, acting on the CH-OH group of donors, NAD or NADP as acceptor (molecular function, GO:0016616)
- IDOLDH: enables, IDA PMID:22101251
